# positive regulation of amino acid transport

Organism: Homo sapiens
Source: Gene Ontology annotations
Aspect: biological process
Evidence codes: IBA biological aspect of ancestor; IMP mutant phenotype

Any process that activates, maintains or increases the frequency, rate or extent of the directed movement of amino acids into, out of or within a cell, or between cells, by means of some agent such as a transporter or pore.

Genes annotated directly (2):
- ACE2 (angiotensin converting enzyme 2): involved in, IMP PMID:19185582
- CLTRN (collectrin, amino acid transport regulator): involved in, IBA

Further genes annotated to more specific terms (17):
- ABAT (4-aminobutyrate aminotransferase)
- ADORA2A (adenosine A2a receptor)
- ARL6IP1 (ARL6 interacting reticulophagy regulator 1)
- AVP (arginine vasopressin)
- AVPR1A (arginine vasopressin receptor 1A)
- DTNBP1 (dystrobrevin binding protein 1)
- GABBR1 (gamma-aminobutyric acid type B receptor subunit 1)
- ITGB1 (integrin subunit beta 1)
- KMO (kynurenine 3-monooxygenase)
- NTSR1 (neurotensin receptor 1)
- RAB3GAP1 (RAB3 GTPase activating protein catalytic subunit 1)
- SLC12A2 (solute carrier family 12 member 2)
- SLC17A8 (solute carrier family 17 member 8)
- SLC38A3 (solute carrier family 38 member 3)
- SLC7A5 (solute carrier family 7 member 5)
- STXBP1 (syntaxin binding protein 1)
- SYT4 (synaptotagmin 4)

Identifier: GO:0051957
Synonyms: positive regulation of amino acid transmembrane transport; up regulation of amino acid transport; up-regulation of amino acid transport; upregulation of amino acid transport
Parent terms: is a positive regulation of amine transport; is a regulation of amino acid transport
Regulates: positively regulates amino acid transport
Child terms with annotated genes: positive regulation of L-glutamate import across plasma membrane (3); positive regulation of glutamate secretion (10); positive regulation of gamma-aminobutyric acid secretion (1); positive regulation of proline import across plasma membrane (2); positive regulation of aspartate secretion (2); positive regulation of L-leucine import across plasma membrane (1); positive regulation of glutamine transport (1)
